MP_ABNORMAL_GAMETES
Mus musculus, MSigDB 2026.2.Mm, Mammalian Phenotype Ontology

anomaly of any mature reproductive cell, ovum or spermatozoon, capable of fusing with a cell of similar origin, but opposite sex, to produce a zygote

Exact source: MP:0001124

Members (773):
1700028K03Rik, 1700052I22Rik, 1700102P08Rik, 4930447C04Rik, 4930463O16Rik, 4930590J08Rik, Abca1, Acrbp, Actl7a, Actl7b, Actl9, Actrt1, Actrt3, Acvr2a, Adad1, Adad2, Adam7, Adamts2, Adcy10, Adgb, Adgrg2, Adipor2, Adrm1, Aff4, Agbl5,
Agfg1, Ago4, Agpat3, Agps, Agtpbp1, Ahr, Ak7, Akap3, Akap4, Akap9, Akt1, Alkbh5, Ankrd31, Ap1g1, Apaf1, Apob, Ar, Arhgdia, Arl2bp, Arl4a, Arl6, Armc12, Armc2, Armc3, Arrdc5,
Arsa, Asb17, Aspm, Atat1, Atm, Atp1a4, Atr, AU040320, Aurkb, Aurkc, Axdnd1, Bax, Baz1a, Bbof1, Bbs1, Bbs2, Bbs4, Bbs5, Bbs7, Bcl2, Bcl2l2, Bcl6, Bcorl1, Bend2, Best1,
Bmi1, Boll, Brca1, Brca2, Brd7, Brdt, Brip1, Brme1, Brwd1, Bscl2, Bsg, Btbd18, Btrc, Bub1, Bub1b, C2cd6, Cabcoco1, Cabs1, Cabyr, Cadm1, Camk4, Capza3, Catsper3, Catsper4, Catsperd,
Cbfa2t2, Cbx3, Cby3, Ccdc136, Ccdc146, Ccdc152, Ccdc157, Ccdc159, Ccdc178, Ccdc181, Ccdc183, Ccdc188, Ccdc28a, Ccdc34, Ccdc38, Ccdc42, Ccdc62, Ccdc63, Ccdc87, Ccer1, Ccin, Ccna1, Ccnb1ip1, Ccnd2, Ccne2,
Ccnyl1, Cct6b, Cd59b, Cdc14a, Cdk16, Cdk2, Cdk4, Cdkn2a, Cdkn2d, Celf3, Cenpb, Cep128, Cep131, Cep250, Cep63, Cep70, Cep72, Cep78, Ces5a, Cetn1, Cfap119, Cfap157, Cfap206, Cfap43, Cfap44,
Cfap47, Cfap52, Cfap53, Cfap54, Cfap57, Cfap58, Cfap61, Cfap65, Cfap69, Cfap70, Cfap91, Cfap97d1, Chd5, Chtf18, Cib1, Cib4, Cibar1, Cip2a, CK137956, Cks2, Clcn2, Cldn11, Clip1, Clpp, Cmtm4,
Cnbd2, Cnih4, Cnot7, Cntd1, Cntln, Cox7b2, Cpeb1, Cpsf6, Creb3l4, Crem, Cry1, Csf1, Csf1r, Csnk2a2, Cst8, Cstf2t, Ct55, Cul4a, Cyct, Cylc1, Cyp17a1, Cyp19a1, Dazl, Dcaf17, Dcaf8,
Dcun1d1, Ddhd1, Dhh, Dlec1, Dmc1, Dmrtc2, Dnaaf3, Dnaaf6rt, Dnah10, Dnah17, Dnah2, Dnah3, Dnah8, Dnaja1, Dnali1, Dnhd1, Dnmt3c, Dnmt3l, Dpcd, Dpep3, Dpy19l2, Drc1, Drc7, Dynlt2a1, Dynlt2b,
Dzip1, E2f6, Efcab9, Egr1, Egr4, Ehd1, Ehd4, Eif2s3y, Eif4g3, Elapor1, Elavl2, Elovl2, Emc10, Enkd1, Eno4, Entpd5, Epb41l2, Ephb6, Eqtn, Esr1, Etv5, Exo1, Exo5, Faap100, Fabp9,
Fads2, Fam170a, Fam209, Fam50b, Fancb, Fancc, Fancd2, Fancf, Fanci, Fancl, Fancm, Far1, Fbxo24, Fbxo38, Fbxo43, Fbxo47, Fbxo7, Fhl5, Fkbp4, Fkbp6, Foxi1, Foxj1, Foxn1, Foxp3, Fshb,
Fshr, Fsip1, Fsip2, Fyn, Gal3st1, Galnt3, Galntl5, Gamt, Garin1a, Garin1b, Garin2, Garin3, Garin4, Garin5a, Garin5b, Gba2, Ggnbp1, Ggnbp2, Ggt1, Gja1, Gk2, Gm38999, Gmcl1, Gmnc, Gnpat,
Gnrhr, Golga2, Golga3, Gopc, Gorasp2, Gpat2, Gpx4, Gpx5, Grid2, Gsk3a, Gt(ROSA)26Sor, Gtf2a1, Gtsf1, Guf1, Gykl1, H1f7, H3f4, Hadh, Hbs1l, Hcn2, Henmt1, Herc2, Herc4, Hip1, Hipk4,
Hmga1, Hmga2, Hmgb2, Hoatz, Hook1, Hormad1, Hormad2, Hoxa10, Hoxa11, Hsd17b14, Hsf2, Hsf2bp, Hsf5, Hsp90aa1, Hspa4, Hspa4l, Hspbp1, Ica1l, Ide, Ido1, Ift56, Iftap, Ikbkg, Immp2l, Ing2,
Inpp5b, Insl6, Ip6k1, Iqcg, Iqch, Iqcn, Iqub, Irgc, Izumo3, Jam3, Jund, Katnal1, Katnal2, Katnb1, Kcng4, Kcnj6, Kctd13, Kctd19, Kdm2b, Kdm3a, Kiss1r, Kit, Kitl, Kl, Kmt2e,
Knstrn, Kpna2, Kpna4, Kpna6, Krt19, Lancl1, Lcn8, Lhb, Lhcgr, Lhx3, Lhx8, Lin28a, Lipe, Lmna, Lmtk2, Lrat, Lrguk, Lrp8, Lrrc23, Lrrc46, Lrrc56, Lztfl1, M1ap, Mad2l2, Majin,
Man2a2, Map2, Map3k4, Mast4, Mcm8, Mcm9, Mcmdc2, Mdc1, Mei1, Mei4, Meig1, Meikin, Meiob, Meioc, Meiosin, Mex3b, Mff, Mfsd14a, Mfsd6l, Mgat2, Mir202, Misfa, Mkks, Mkrn2, Mlh1,
Mlh3, Mlx, Mns1, Morc1, Morc2b, Morn2, Mov10l1, Mrnip, Msh4, Msh5, mt-Tk, Mtmr14, Mybl1, Mycbpap, Nanos2, Nanos3, Nbn, Ncoa2, Ncoa5, Ndrg3, Ndufa13, Nectin2, Neurl1a, Nf1, Nfe2l2,
Nhlh2, Nkapl, Nkd1, Nme5, Nobox, Npc1, Npepps, Nphp1, Nphp4, Nr2c2, Nr5a1, Nsun2, Nsun7, Nup210l, Nupr1, Nutm1, Nxf2, Oaz3, Oca2, Odad3, Odf1, Odf2, Odf4, Oprm1, Orai1,
Osbp2, P2rx1, Pafah1b1, Pank2, Parp11, Patz1, Pcsk4, Pdcl2, Pfdn5, Pfn3, Pfn4, Phf13, Pias2, Pick1, Pik3cb, Pin1, Pip5k1a, Pithd1, Piwil1, Piwil2, Pla2g3, Pld6, Plp1, Pmfbp1, Pms2,
Poc1a, Poc1b, Polg, Ppm1d, Ppp1cc, Ppp2r1b, Ppp3cc, Ppp3r2, Pramel1, Pramel13, Prdm1, Prdm9, Prdx4, Prm1, Prm2, Prnd, Prnp, Prokr2, Prr19, Prss21, Prss50, Prss54, Prss55, Psma8, Psmc3ip,
Psme4, Ptp4a2, Pum1, Qki, Qrich2, Rabl2, Rad21l, Rad51ap2, Rad51c, Ranbp1, Ranbp9, Rapgef6, Rara, Rbm46, Rbm5, Rbmxl2, Rec8, Redic1, Reep6, Rfwd3, Rfx2, Rhbdf2, Rhox13, Rimbp3, Rimklb,
Rln1, Rnf133, Rnf138, Rnf17, Rnf212, Rnf216, Rnf8, Ror2, Ros1, Rpl10l, Rpl39l, Rsph1, Rsph6a, Rxfp1, Rxfp2, Rxrb, Safb, Saysd1, Sbf1, Scaper, Scmh1, Scml2, Scn8a, Sec23ip, Selenop,
Selenov, Septin12, Septin4, Serpina5, Setx, Sgms1, Sgo2a, Sh2b1, Shcbp1l, Shoc1, Siah1a, Sirt1, Six5, Slc12a2, Slc19a2, Slc22a14, Slc25a28, Slc26a4, Slc26a8, Slc35g3, Slc4a2, Slc9a8, Slirp, Slx4, Smap2,
Smc1b, Smpd1, Sms, Sohlh1, Sox2, Sox3, Sox30, Spaca1, Spag11a, Spag16, Spag17, Spag4, Spag6l, Spag9, Spast, Spata16, Spata2, Spata20, Spata22, Spata3, Spata33, Spata46, Spata6, Spatc1l, Spef2,
Spem1, Spem2, Spesp1, Spidr, Spink2, Spmap2, Spmip7, Spo11, Spocd1, Ssh2, Ssmem1, Stag3, Stk33, Stra8, Strbp, Stx2, Styx, Styxl1, Sun1, Sun3, Sun5, Swsap1, Syce1, Syce3, Sycp1,
Sycp2, Sycp3, Sypl1, Taf4b, Taf7l, Tafazzin, Taldo1, Tarbp2, Tasp1, Tbc1d20, Tbc1d21, Tbpl1, Tcfl5, Tcte1, Tdrd1, Tdrd12, Tdrd5, Tdrd6, Tdrd9, Tdrkh, Tdrp, Tekt2, Tekt3, Tekt4, Tent5c,
Tent5d, Terb1, Terb2, Teshl, Tesmin, Tex19.1, Tex38, Tex44, Tex46, Tex50, Tex51, Tgfb2, Tmc7, Tmem138, Tmem203, Tmem217, Tmem225, Tmem232, Tmf1, Tmprss12, Tnf, Tnp1, Tnp2, Top6bl, Topaz1,
Tpgs1, Tppp2, Tpst2, Tpte, Trim37, Trim41, Trpv6, Tsc22d3, Tsga8, Tsks, Tslrn1, Tsn, Tspyl5, Tssk3, Tssk4, Tssk6, Ttc21a, Ttc29, Ttc6, Ttll1, Ttll5, Ttll9, Tubb4b, Tulp2, Tusc2,
Txnrd3, Tysnd1, Ube2b, Ube2j1, Ube2j2, Ube2w, Ube3a, Ubr2, Upk1a, Usp1, Usp26, Usp42, Utp14b, Vdac3, Vdr, Vhl, Vps13a, Vps13b, Vps54, Vrk1, Wdr11, Wdr62, Wfdc15a, Wfs1, Wipf3,
Wt1, Xkr8, Xpo4, Ybx2, Ybx3, Ythdc2, Ythdf2, Zbtb16, Zc3hc1, Zcchc8, Zcwpw1, Zdhhc19, Zfp296, Zfp42, Zfp541, Zfp628, Zfx, Zfy2, Zglp1, Zmym3, Znrf4, Zpbp, Zpbp2
